# positive regulation of neutrophil apoptotic process

Organism: Homo sapiens
Source: miEAA, miRPathDB GO Biological process mature

microRNAs (2):
- hsa-miR-101-3p
- hsa-miR-125b-5p
